Organism: Drosophila melanogaster
Source: Gene Ontology annotations
Aspect: biological process
Evidence codes: IDA direct assay; ISS sequence or structural similarity

Genes annotated directly (4):
- Dref (DNA replication-related element factor): involved in, ISS
- InR (Insulin-like receptor): involved in, ISS
- JIL-1 (JIL-1 kinase): involved in, IDA PMID:10445035
- Pkn (Protein kinase N): involved in, IDA PMID:10323867

Further genes annotated to more specific terms (1):
- Pink1 (PTEN-induced putative kinase 1)

GO term: protein autophosphorylation
The phosphorylation by a protein of one or more of its own amino acid residues (cis-autophosphorylation), or residues on an identical protein (trans-autophosphorylation).
Identifier: GO:0046777
Synonyms: protein amino acid autophosphorylation
Parent terms: is a protein phosphorylation
Child terms with annotated genes: peptidyl-serine autophosphorylation (1)
